Organism: Caenorhabditis elegans
Source: WormEnrichr library Coexpression Predicted GO Biological Process 2018
Set type: genes predicted for the term from their co-expression with genes already linked to it

Genes (200):
aat-3, acn-1, acy-1, acy-3, aex-3, afd-1, ajm-1, alg-1, anc-1, apa-2, apl-1, asd-2, atf-2, atg-2, atgp-1, B0198.3, bicd-1, blmp-1, bug-1, C05C8.7, C14B9.2, cam-1, cbp-1, cdh-3, cdh-4,
ced-11, ceh-20, cfi-1, chd-3, che-3, clec-78, cnt-2, col-76, col-99, crb-1, crt-1, cst-2, daf-8, ddr-1, deb-1, dep-1, dgn-1, dig-1, dlg-1, dnj-7, dpy-18, dpy-22, dpy-27, dre-1, dys-1,
ebax-1, eef-1A.2, eff-1, egl-15, egl-19, egl-30, egl-44, egl-46, emb-9, epg-5, epg-7, epi-1, eps-8, exc-5, exc-7, F14B4.1, F43B10.1, F54D1.6, fmi-1, frm-2, frm-3, fut-8, gap-2, gck-4, gid-2,
gldi-7, gon-1, grdn-1, grh-1, hbl-1, hlb-1, hmr-1, hsp-3, hst-3.2, jac-1, jmjc-1, jmjd-3.1, jph-1, klc-2, kpc-1, lam-1, lam-2, ldb-1, let-2, let-268, let-4, let-413, let-526, let-653, let-805,
lgl-1, lin-17, lin-2, lin-59, lrch-1, lrk-1, lrp-1, lrp-2, mab-20, madd-2, magi-1, mig-10, mig-15, mig-6, mlk-1, mrp-1, myo-3, myrf-2, nab-1, nep-2, nid-1, nsy-1, par-1, pat-2, pat-3,
pat-4, pdi-2, peb-1, pezo-1, pha-4, phy-2, plc-1, plx-1, plx-2, pqn-80, pry-1, ptp-3, ptr-1, ptr-4, ptrn-1, pxn-2, R03E9.2, R09E10.5, rbc-1, rgl-1, rpm-1, rrc-1, sax-3, sdc-3, sdpn-1,
sec-16A.2, sel-2, set-16, set-30, shn-1, slo-1, slt-1, sma-1, sma-9, spc-1, spon-1, ssl-1, sup-37, syd-2, syg-1, syg-2, T04B8.5, ten-1, tln-1, toca-1, tol-1, tsp-14, ttx-1, tub-2, uggt-1,
uig-1, unc-112, unc-22, unc-33, unc-36, unc-44, unc-5, unc-52, unc-53, unc-6, unc-68, unc-70, unc-73, unc-82, unc-83, unc-89, vab-10, vab-19, vav-1, ver-3, Y67D8C.9, zag-1, ZC190.4, zfh-2, zoo-1

Set: basement membrane organization (GO:0071711)
